Organism: Homo sapiens
Source: miEAA, miRTarBase mature

microRNAs (11):
hsa-miR-122-5p, hsa-miR-128-3p, hsa-miR-155-5p, hsa-miR-183-5p, hsa-miR-200b-3p, hsa-miR-200c-3p, hsa-miR-3613-3p, hsa-miR-429, hsa-miR-4474-5p, hsa-miR-4635, hsa-miR-5585-3p

microRNA set: PHF14
